GO0045651 positive regulation of macrophage differentiation
Rattus norvegicus, miEAA, miRWalk GO mature

microRNAs (1):
- rno-miR-494-3p
